Organism: Sus scrofa
Source: Gene Ontology annotations
Aspect: molecular function
Evidence codes: IEA electronic annotation

Genes annotated directly (2):
- ABCD4 (ATP binding cassette subfamily D member 4): enables, IEA
- LMBRD1 (LMBR1 domain containing 1): enables, IEA

GO term: ABC-type vitamin B12 transporter activity
Enables the transfer of a solute or solutes from one side of a membrane to the other according to the reaction: vitamin B12(out) + ATP + H2O = ADP + an vitamin B12(in) + H+ + phosphate. Vitamin B12 is alkylcob(III)alamin.
Identifier: GO:0015420
Synonyms: ATP-dependent vitamin B12 transmembrane transporter activity; ATPase-coupled cobalamin transmembrane transporter activity; cobalamin ABC transporter; vitamin B12 ABC transporter activity
Parent terms: is a vitamin transmembrane transporter activity; is a ABC-type transporter activity
